Organism: Homo sapiens
Source: Harmonizome dataset DisGeNET Gene-Disease Associations
Set type: disease
Association: gene-disease associations curated from genetic association studies
Measurement: genetic association by data aggregation from genome-wide association and other genetic association studies

Genes (7):
- BDNF (brain derived neurotrophic factor)
- CRHR1 (corticotropin releasing hormone receptor 1)
- CRHR2 (corticotropin releasing hormone receptor 2)
- FKBP5 (FKBP prolyl isomerase 5)
- HCRT (hypocretin neuropeptide precursor)
- OXTR (oxytocin receptor)
- UBXN11 (UBX domain protein 11)

Set: Emotional Neglect
Link: https://www.disgenet.org/browser/0/1/0/C4296683
